# glycine N-choloyltransferase activity

Organism: Mus musculus
Source: Gene Ontology annotations
Aspect: molecular function
Evidence codes: EXP inferred from experiment; IEA electronic annotation; ISO sequence orthology

Catalysis of the reaction: choloyl-CoA + glycine = CoA + glycocholate.

Genes annotated directly (1):
- Baat (bile acid-Coenzyme A: amino acid N-acyltransferase): enables, EXP PMID:9215542; IEA; ISO

Identifier: GO:0047963
Parent terms: is a acyltransferase activity, transferring groups other than amino-acyl groups
